Organism: Drosophila melanogaster
Source: FlyEnrichr library GO Biological Process 2018
Set type: genes annotated to a Gene Ontology biological process

Genes (13):
aPKC bun Dap160 dpn E(spl)m3-HLH E(spl)mbeta-HLH E(spl)mgamma-HLH Fmr1 klu N pros Vsx1 zld

Set: positive regulation of neural precursor cell proliferation (GO:2000179)
